Anteromedial nucleus
Mus musculus, Enrichr library Allen Brain Atlas

Set type: genes expressed above or below the brain average in a brain structure
Resource: http://www.brain-map.org/

Up-regulated or higher (357):
A1bg, Abhd12b, Actl9, Adarb1, Adgra1, Adgrg7, Adprhl1, Adra2b, Agfg1, AIM1, Akr1e1, Amotl1, Anapc7, Ankrd2, Ankrd34c, Ap2m1, Apobec4, Aqp2, Arhgef5, Atp10a, Atp11a, Avpi1, Awat2, Axin2, Bmal1,
Brd1, Brdt, C15ORF26, C17ORF74, C19ORF57, C1ORF192, C1ORF95, C1ql4, C1qtnf7, C2ORF88, C6ORF163, C9ORF142, Cacna1c, Cacna1g, Calcb, Camk2d, Cbln1, Cbx4, Ccdc134, Ccdc136, Ccdc18, Ccl25, Cd3d, Cdhr4, Cdk18,
Cep152, Chrna4, Chst10, Clmn, Cnga4, Cnksr3, Cntn4, Col12a1, Col25a1, Col27a1, Col2a1, Colec11, Corin, Cpne7, Crb1, Creg1, Crls1, Cryba4, Ctnnb1, Ctnnd1, Ctns, Cwh43, Ddah1, Cit, Dock6,
Dop1a, Dpys, Drd3, Dsg3, Dsg4, Dynlt5, Ebi3, Egr4, Eml1, Eml3, Endou, Epha1, Epo, Ero1b, Esr2, Esyt2, Ets1, F2r, Fah, Fap, Far2, Fem1c, Fhdc1, Fign, Flnb,
Foxd2, Foxm1, Fryl, Gabra4, Gabrb2, Gabrd, Galnt17, Galnt5, Gast, Gbe1, Gbx2, Rgs16, Gdpd5, Gga2, Gjc1, Gkn2, Gli2, Glipr2, Gnb3, Gpc1, Gpr12, Gpr153, Gpr22, Gpr4, Gpx1,
Grid2ip, Grk5, Grm1, Gss, Gtf2ird1, Hes3, Hesx1, Hip1r, Hnrnph3, Hoxb8, Hrh3, Hspbap1, Hydin, Iah1, Id4, Idh2, Ifnb1, Igfbp5, Igsf9b, Ikbkb, Il20, Inpp4b, Inpp5a, Iqce, Irag1,
Kcnc2, Kcnj12, Kcnk16, KIAA2018, Kitl, Klf6, Klhl14, Klk7, L1cam, Lamp2, Lef1, Lgals2, LHFP, LOC100506944, LOC101929327, LOC102288414, Loxl2, Lrrc46, Lrrtm1, Lrrtm2, Lrtm2, Ly6g6c, Lyrm4, Magel2, Maoa,
Maob, Map3k8, Marco, Mcub, Mef2a, Mefv, Meig1, Mgat5b, Mgst2, Mical2, Mitf, Mospd2, Mrgprd, Mrpl41, Mrps28, Mtm1, Mttp, Musk, Myo5c, Nags, Nanos1, Nanos3, Ndor1, Ndrg1, Neb,
Necab1, Nfatc1, Nin, Nkd1, Npb, Npl, Nsfl1c, Ntng1, Oas2, Odad2, Ogg1, Oprm1, Or4e2, Or4k5, Osbpl3, Osbpl5, P2ry1, Pak1ip1, Pakap, Pappa2, Pax1, Pcdh8, Pcdhb3, Pcdhgc3, Pcolce,
Pcsk2, Pde7b, Pdp1, Phactr4, Phf5a, Phka2, Phlpp1, Pik3cb, Pla2g3, Plekha7, Plekhg1, Pmvk, Postn, Ppfibp1, Ppp1r9b, Ppp2r5d, Ppp4r4, Prkcd, Prkch, Prkg2, Prokr2, Prom2, Prox1, Ptpn3, Ptpn4,
Pyy, Rab37, Rab3c, Rad50, Ramp3, Rasl11a, Rbfox1, Rbm27, Rcn1, Rcsd1, Reg4, Reps2, Retreg1, Rhoc, Rims2, Rims3, Ripk4, Rnf220, Rora, Rorb, Rrad, Rreb1, Rspo1, Rtl3, S100a13,
Samd5, Scarb1, Scarf1, Sema4d, Sema4g, Septin10, SERPINA1, Serpinb2, Sh3d19, Shc1, Shc3, Shisal1, Siglecl1, Slc15a5, Slc1a2, Slc23a2, Slc24a1, Slc29a1, SLCO1A2, Slitrk6, Smad2, Snrnp35, Sntb1, Snx29, Spata22,
St3gal4, Stard10, Stard6, Stx11, Stxbp4, Sult1b1, Suv39h2, Synpo2l, Syt6, Syt9, Tbck, Tcf7l2, Tdrd7, Tekt5, Tgds, Tgfb1, Thsd1, Tiam1, Timp3, Tlcd2, Tlk2, Tln2, Tlr9, Tmem131, Tmem236,
Tmem8b, Tnfsf14, Tnnt1, Tom1, Tox, Tox3, Triobp, Trit1, Trp53i13, Trpc3, Trpm6, Trpv2, Trpv4, Tsg101, Tshr, Txndc8, Vangl1, Xrra1, Xylt2, Ybey, Zap70, Zbtb7b, Zcchc3, Zdhhc22, Zfhx3,
Zfp341, Zfp423, Zfp579, Zfp804a, Zic1, Zmat4, Sp2

Down-regulated or lower (422):
Aasdhppt, Ablim2, Ada, Adam11, Adat2, Adgrl2, Adra1a, Adra2a, Agfg2, Agtr1a, Aimp2, Akt1s1, Alg1, Alkbh5, Alppl2, Ano7, Ano9, Aplnr, Arl5a, Arnt2, Asphd2, Atmin, Atp2c2, B4galt6, Bckdk,
Bcl2l10, Bdkrb1, Best2, Birc2, Brd3, Brd8, C15ORF39, C17ORF62, C18ORF54, C19ORF60, C1galt1, C2ORF42, C3ORF38, C5ORF63, C6ORF203, C8ORF37, Cabp7, Cacybp, Camk2g, Cblc, Cbx3, Ccdc126, Ccdc63, Ccrl2, Cd164,
Cd177, Cdh23, Cdk1, Cdk2ap1, Cdkn2b, Cdkn2c, Cdx2, Chchd1, Chrna7, Chst15, Cited1, Ckap2l, Cldnd1, Cmbl, Cmtm3, Cnga2, Cntf, Cog5, Col11a1, Col6a1, Col6a2, Cox16, Creb3l3, Cryba1, Csnk1g2,
Csnk2b, Cstf2t, Cubn, Dach1, Dcaf17, Dcaf4, Ddx59, Def6, Dhrs7, Dlgap2, Dmbx1, Dnajb12, Dnajb13, Dnajc19, Dnd1, Dnpep, Dok5, Dop1b, Gpt, Dpagt1, Dpf2, Dpysl4, E2f3, Efhd1, Elmod1, Emp2,
Enox2, Entpd6, Erbb2, Etaa1, Fam78a, Fasl, Fbxw5, Fgb, Fhl5, Fignl1, Frrs1, Fst, Fundc1, G6pc1, Gadd45a, Galnt11, Gbp5, Gcgr, Gfm2, Gfpt2, Ggct, Gjd2, Gle1, Glis2, Gmfb,
Gmppa, Gna15, Gnaz, Golph3l, Gpr171, Gpr18, Gpr85, Gpr87, Gpx6, Grpr, Grxcr2, Gse1, Gtf2e1, Gtf2h2, Guca1a, Guca1b, Hectd2, Hmox2, Hnmt, Hspa14, Htra1, Igfbp6, Ighmbp2, Ihh, Il13,
Il25, Impa2, Inpp5f, Ints7, Invs, Ipmk, Ipo8, Itfg1, Kcna7, Kcnc4, Kcnk2, Kcnu1, Kcnv2, KIAA0101, KIAA0196, KIAA1522, Mpp1, Kifc1, Kit, Klhl1, Kpna1, Kpna3, L3mbtl4, Lca5l, Ldoc1,
Leprot, Lime1, Lman2, LOC100129361, Loxl1, Lrrc4b, Lrriq4, Lysmd3, Lyzl4, Lztfl1, Maml3, Mapk6, Mapre1, Mbnl3, Mcm3ap, Mcrip2, Megf8, Melk, Mfsd6, Mid1, Mindy1, Minpp1, Mkln1, Mlc1, Mlx,
Mms22l, Mpl, Mpo, Mpp4, Mrpl24, Mrps2, Mrps35, Msrb2, Mstn, Mtf1, Mtf2, Mtfr1, Mthfd2, Muc13, Naa10, Naa20, Ncam2, Ndst4, Negr1, Nrf1, Nfyb, Nnmt, Nom1, Nop53, Nova1,
Nptx1, Nrap, Nsa2, Nsmce1, Nufip1, Nutf2, Omg, Or51d1, Otud6b, Ovca2, Pabpc4, Pan3, Panx3, Pard3, Parm1, Pcdh11x, Pcdh7, Pcdhb14, Pdk3, Pdzk1, Peli3, Penk, Pfkfb3, Pfkfb4, Pgghg,
Phf6, Pik3r1, Pim2, Pin4, Pipox, Pkig, Pla2g4b, Plaat3, Plek2, Plscr3, Pold3, Pole4, Polr2g, Pou4f3, Ppil3, Ppip5k2, Ppm1d, Ppp2r2b, Prelid3a, Prkci, Rax, Prmt9, Prss12, Pwp1, Qpct,
Rabl3, Rasip1, Rassf1, Rbck1, Rbmx2, Retn, Rgs10, Rhoq, Rnf167, Rnf213, Rnf40, Rpp25, Rps12, Rps19, Rps7, Rpusd3, Rrm2b, Ryr2, Samd4, Scamp1, Scamp3, Sclt1, Scnn1b, Scrg1, Sdhaf3,
Sec24b, Sema5b, Sla, Septin6, Serpini1, Sfrp1, Sfxn4, Sgsh, Skap1, Skap2, Slc16a4, Slc19a2, Slc22a16, Slc22a5, Slc25a46, Slc26a6, Slc26a8, Slc27a2, Slc28a2, Slc33a1, Slc35b2, Slc35f5, Slc36a4, Slc38a7, Slc39a6,
Slc4a7, Slc6a15, Slc7a6os, Slc9a6, Smg5, Smg6, Sms, Snrnp27, Soat2, Socs5, Spns2, Srgap3, Srpra, Ssbp2, Ssr1, Stat3, Stk3, Sv2c, Svop, Syn3, Szt2, Taar6, Taf4b, Tagln2, TAS2R40,
Tax1bp1, Tbc1d1, Tcerg1, Terf2ip, Tfap2a, Tfec, Thbd, Timd4, Tle6, Tlr8, Tmcc3, Tmem100, Tmem117, Tmem128, Tmem143, Tmem147, Tmem218, Tmem43, Tmem86b, Tmem9b, Tmprss11d, Tmprss4, Tmprss6, Tnfrsf11b, Tnfrsf12a,
Tnfsf12, Tnk2, Tnpo1, Top2b, Topors, Tor1a, Tor1b, Tpbg, Tpp1, Traf3ip3, Trappc2, Trappc2l, Trappc4, Trib2, Trim27, Tssc4, Ttll12, Ttll4, Tulp4, Twist2, Ube2v1, Uevld, Ugp2, Ulk1, Uncx,
Vamp4, Vamp8, Vars2, Vav2, Vgll4, Vkorc1l1, Vps26b, Washc1, Wdr27, Wdtc1, Ypel5, Zdhhc13, Zdhhc20, Zfand2b, Zfp202, Zfp24, Zfp422, Zfp770, Zg16, Zmym1, ZNF438
